# Macrophage, Undefined, Peritoneal carcinomatosis

Organism: Homo sapiens
Source: CellMarker 2.0
Tissue: Undefined
Condition: Peritoneal carcinomatosis

Marker genes (1):
- CD163 (CD163 molecule): experiment (PMID 32345613)

Cell Ontology: CL:0000235
Papers: YAP1 mediates gastric adenocarcinoma peritoneal metastases that are attenuated by YAP1 inhibition. Gut 2020 (PMID 32345613)
